Set: H322 Mitochondria M1 30609389
Species: Homo sapiens
Database: Enrichr library SubCell BarCode
Set type: proteins located in a subcellular compartment
Resource: http://www.subcellbarcode.org/

Genes (245):
AADAT, AARS2, ABHD10, ACAA2, ACAD10, ACAD8, ACADM, ACADSB, ACADVL, ACAT1, ACO2, ACOT1, ACOT13, ACOT2, ACOT9, ACSF2, ACSF3, ADHFE1, AFG1L, AGMAT, AK3, AK4, ALAS1, ALDH18A1, ALDH1B1,
ALDH4A1, ALDH5A1, ALDH6A1, ARG2, ATP1A3, ATP5IF1, ATPAF1, ATPAF2, BCKDHB, BCKDK, BOLA3, BPHL, C1orf226, C1QBP, C8orf82, CARS2, CDK5RAP1, CHCHD4, CLPX, CLYBL, CMC1, CMC4, COQ9, CPS1, CPT2,
CRAT, CS, CTNNAL1, CTNND2, D2HGDH, DARS2, DECR1, DGLUCY, DHTKD1, DMGDH, EARS2, ECH1, ECHDC2, ECHS1, ECI1, EPB41, EPB41L1, EPB41L2, ERBIN, ETFA, ETFB, ETFBKMT, ETFRF1, ETHE1, FAHD1,
FAHD2B, FASTKD4, FASTKD5, FDX2, FDXR, FECH, FH, FMC1, GATB, GATM, GCAT, GCSH, GFM1, GFM2, GLRX5, GLS, GLUD1, GOT2, GRPEL1, GRPEL2, GSTK1, GTF2IRD1, GTPBP3, HADH, HDHD5,
HIBADH, HIBCH, HINT2, HK1, HMGCL, HSCB, HSD17B10, HSDL2, HSPA9, HSPD1, HSPE1, IARS2, IDH2, IDH3A, IDH3B, IDH3G, ISCU, ISOC2, KANK1, L2HGDH, LARS2, LDHD, LIAS, LIPT1, LONP1,
LRPPRC, LRRC1, LYRM1, LYRM2, LYRM4, LYRM7, MACROD1, MAGI1, MALSU1, MARS2, MCCC2, MCEE, MDH2, ME2, MECR, METAP1D, METTL15, MGME1, MIPEP, MISP, MLYCD, MMAA, MMAB, MMUT, MPP7,
MRRF, MSRB2, MTERF4, MTG2, MTHFD1L, MTHFD2, MTIF2, MTRES1, MTRF1, MTRF1L, NADK2, NARS2, NDUFAB1, NDUFAF7, NFS1, NFU1, NIPSNAP1, NIPSNAP2, NIPSNAP3A, NSUN3, NT5DC2, NT5DC3, NUBPL, NUDT6, OAT,
OSGEPL1, OXCT1, OXNAD1, OXSM, PALS2, PC, PCCB, PCK2, PDK1, PDK2, PDP1, PDP2, PDPR, PDSS1, PDSS2, PITRM1, PKP4, PLEKHA5, PLEKHA6, PMPCA, PMPCB, PNPT1, POLDIP2, POLG, POLG2,
PPIF, PPP1R9B, PPTC7, PRDX3, PTGES2, PTGR3, PYCR1, PYCR2, QRSL1, RARS2, RSAD1, RTN4IP1, SCRIB, SDHAF3, SDHAF4, SELENOI, SHMT2, SIPA1L1, SPATA20, SPRYD4, SSBP1, SUCLA2, SUCLG1, SUCLG2, SUGCT,
SUPV3L1, TARS2, TFB2M, THEM4, THNSL1, TIMM10, TRAP1, TRMT10C, TRMT61B, TRMU, TSFM, TST, TUFM, TXN2, TXNRD2, UTRN, VWA8, WARS2, XPNPEP3, YARS2
